Rab regulation of trafficking
Homo sapiens, Harmonizome dataset Reactome Pathways 2024

Link: https://reactome.org/PathwayBrowser/#/R-HSA-9007101
Set type: pathway
Association: protein-pathway associations from curated pathways
Measurement: association by literature curation

Genes (123):
AKT1, AKT2, AKT3, ALS2, ALS2CL, ANKRD27, ARF6, CCZ1, CCZ1B, CHM, CHML, DENND1A, DENND1B, DENND1C, DENND2A, DENND2B, DENND2C, DENND2D, DENND3, DENND4A, DENND4B, DENND4C, DENND5A, DENND5B, DENND6A,
DENND6B, GABARAP, GABARAPL2, GAPVD1, GDI1, GDI2, GGA1, GGA2, GGA3, HPS1, HPS4, MADD, MAP1LC3B, MON1A, MON1B, OPTN, POLG, RAB10, RAB11A, RAB11B, RAB12, RAB13, RAB14, RAB18, RAB1A,
RAB1B, RAB21, RAB27A, RAB27B, RAB31, RAB32, RAB33A, RAB33B, RAB35, RAB38, RAB39A, RAB39B, RAB3A, RAB3GAP1, RAB3GAP2, RAB3IL1, RAB3IP, RAB4A, RAB5A, RAB5B, RAB5C, RAB6A, RAB6B, RAB7A, RAB7B,
RAB8A, RAB8B, RAB9A, RAB9B, RABEP1, RABGAP1, RABGEF1, RGP1, RIC1, RIN1, RIN2, RIN3, RINL, SBF1, SBF2, SYTL1, TBC1D10A, TBC1D10B, TBC1D10C, TBC1D13, TBC1D14, TBC1D15, TBC1D16, TBC1D17, TBC1D2,
TBC1D20, TBC1D24, TBC1D25, TBC1D3, TBC1D7, TRAPPC1, TRAPPC10, TRAPPC11, TRAPPC12, TRAPPC13, TRAPPC2, TRAPPC2L, TRAPPC3, TRAPPC4, TRAPPC5, TRAPPC6A, TRAPPC6B, TRAPPC8, TRAPPC9, TSC1, TSC2, ULK1, YWHAE
